Gene set: PANC1
Species: Homo sapiens
Database: Enrichr library ARCHS4 Cell-lines
Set type: genes most highly and specifically expressed in a cell line or tissue across uniformly processed public RNA-seq samples
Resource: http://amp.pharm.mssm.edu/archs4

Genes (2394):
A4GNT, AAGAB, AAK1, ABCA3, ABCA4, ABCC1, ABCC3, ABCC6P2, ABCG2, ABCG4, ABHD15, ABHD6, ABLIM1, ABLIM3, ABR, ABTB2, ACER3, ACOT12, ACOT4, ACP7, ACTBP7, ACTG1P11, ACTG1P2, ACTN4, ACTN4P1,
ACVR1, ADA, ADAM19, ADAM33, ADAMTS10, ADAMTS12, ADAMTS15, ADAMTS16, ADAMTSL5, ADGRA1, ADGRB1, ADGRB2, ADGRG6, ADGRL2, ADHFE1, ADM, ADORA1, ADORA2B, ADPRH, ADRA1B, ADRA1D, ADRB1, ADRB2, AFAP1, AFAP1L1,
AFAP1L2, AGAP10P, AGAP12P, AGAP7P, AGBL2, AGPAT4, AGR2, AHNAK, AHNAK2, AHR, AHRR, AIDA, AK3P5, AK5, AKAP12, AKAP13, AKIP1, AKNAD1, AKR1B10P2, AKT2, AKT3, ALDH1A3, ALKBH8, ALOX5AP, ALOXE3,
ALPG, ALS2, AMIGO2, AMN1, AMPD3, ANAPC13, ANGPTL4, ANK1, ANK2, ANKDD1A, ANKIB1, ANKRD1, ANKRD20A1, ANKRD20A11P, ANKRD20A4P, ANKRD28, ANKRD33B, ANKRD34B, ANLN, ANO5, ANO6, ANPEP, ANTXR1, ANXA2, ANXA2P1,
ANXA2P3, AP1S3, AP2A2, AP2B1, APBB1IP, APLP1, APOE, ARHGAP24, ARHGAP26, ARHGAP29, ARHGAP31, ARHGAP32, ARHGAP4, ARHGAP42, ARHGAP42P2, ARHGEF12, ARHGEF28, ARHGEF33, ARHGEF34P, ARHGEF35, ARHGEF5, ARHGEF6, ARL13B, ARL14, ARL3,
ARL4C, ARL6, ARL8B, ARL9, ARMC10P1, ARMC2, ARMCX1, ARMCX4, ARMCX5, ARMCX6, ARMS2, ARPC2, ARSI, ARSJ, ARSK, ASAP1, ASAP2, ASB2, ASB5, ASCC1, ASIC2, ASNSP4, ASPH, ASS1P11, ASXL1,
ASXL3, ATE1OSP, ATF4P1, ATF4P2, ATG3, ATG4A, ATM, ATOH8, ATOSB, ATP10A, ATP1A3, ATP5F1EP2, ATP5PBP5, ATP5PDP4, ATP8B3, ATP8B5P, ATRNL1, ATXN1, AXL, B3GALNT1, B3GALNT2P1, B3GNT5, B3GNT6, B3GNT7, B4GALNT1,
B4GALT6, BAG3, BAIAP2L1, BANF1, BANK1, BARX1, BASP1, BATF3, BBIP1, BCHE, BCL10, BCL2A1, BCL2L10, BCL7B, BCL9L, BCORL1, BDNF, BEGAIN, BEND6, BFSP1, BHLHE41, BIRC2, BIRC3, BIRC7, BMAL2,
BMERB1, BMP5, BMP6, BMP7, BMPR2, BMS1, BMS1P13, BMS1P7, BMS1P8, BMS1P9, BNC2, BNIP3P17, BNIP3P22, BNIP3P5, BPGM, BRS3, BRSK2, BRWD3, BTBD10, BTBD9, BTF3L4P2, BTF3P5, BTG4, BTNL2, BTNL9,
BUD13P1, BUD31, C1QBPP2, C1QL1, C1QL3, C1QL4, C2CD4C, C7orf57, CA13, CA7, CA8, CABP7, CABYR, CACHD1, CACNA1D, CACNA1G, CACNA1H, CACNA2D1, CACNG4, CACNG6, CACNG7, CACNG8, CADM2, CALCOCO2, CALM2P2,
CALY, CAMK2A, CAMK2N2, CAMSAP2, CAP1, CAP2, CAPN11, CAPN5, CAPNS1, CAPRIN2, CAPZB, CARD17P, CARD18, CARS1, CASP1P2, CAST, CASTOR1, CASZ1, CAV1, CAV2, CAVIN1, CAVIN3, CBL, CBLN2, CBX1,
CCDC106, CCDC121, CCDC126, CCDC13, CCDC181, CCDC184, CCDC191, CCDC74A, CCDC74B, CCDC82, CCDC87, CCDC88A, CCDC91, CCDC92, CCK, CCKAR, CCL2, CCL27, CCL7, CCM2L, CCN1, CCN2, CCN5, CCN6, CCNB3,
CCNHP1, CCNJL, CCNP, CCNYL1, CCNYL2, CCP110, CCSER2, CCZ1, CCZ1B, CD109, CD40, CD44, CD47, CD59, CD68, CD70, CD83, CD99L2, CDC27P2, CDC27P3, CDC40, CDC42EP3, CDCP1, CDH10, CDH18,
CDH2, CDH23, CDK15, CDK5R2, CDKL2, CDV3, CDV3P1, CEND1, CENPI, CENPS, CENPVL1, CENPVL3, CEP112, CEP126, CEP164, CEP19, CEP20, CEP55, CEP57L1, CEP63, CEP70, CEP89, CEP97, CES4A, CETN2,
CFAP206, CFAP46, CFAP57, CFAP58, CFAP77, CFAP91, CFL1, CFL2, CGAS, CGB7, CGB8, CHCHD4P3, CHCHD4P4, CHD5, CHGB, CHIC1, CHMP2A, CHN1, CHRDL1, CHRFAM7A, CHRM4, CHRNA10, CHRNA4, CHST15, CHST3,
CHST7, CIB2, CIMAP1D, CIMAP3, CIMIP2B, CITED4, CKS1BP3, CKS1BP7, CLCN5, CLDN1, CLDN10, CLEC12B, CLEC2B, CLIP1, CLIP2, CLIP3, CLIP4, CLMN, CLTA, CLVS2, CMC4, CMTM6, CMTM7, CMTM8, CNBD1,
CNDP2, CNIH2, CNN2P9, CNNM1, CNTFR, CNTNAP3, COL11A1, COL13A1, COL18A1, COL1A1, COL21A1, COL22A1, COL26A1, COL5A1, COL5A2, COL8A2, CORO6, COTL1, COX6B2, CPA4, CPEB1, CPNE4, CPNE8, CPT1A, CRABP2,
CRACD, CRACR2B, CREB3L1, CRH, CRHBP, CRIM1, CRIP1, CRIP2, CRIPTO3, CRIPTOP5, CRIPTOP6, CRIPTOP7, CRISPLD2, CRLF2, CRP, CRYBG3, CSDC2, CSF1, CSGALNACT2, CSNK2A3, CT45A11P, CT62, CTAGE11P, CTAGE4, CTAGE8,
CTBP2P7, CTBS, CTPS1, CTR9, CTSO, CTTN, CTXN2, CUBN, CUEDC1, CUL4B, CUX2, CUZD1, CXCL1, CXCL6, CYB5R2, CYCSP39, CYGB, CYP1B1, CYP26B1, CYP26C1, CYP27C1, CYP2S1, CYP4F25P, CYP4F29P, CYP4X1,
CYS1, CYTH3, DACT2, DCBLD1, DCDC2C, DCLK2, DDAH1, DDI2, DDIAS, DDX10, DDX3P1, DDX4, DDX43, DDX50P2, DDX6, DEFB103A, DEFB103B, DENND10, DENND5A, DENND5B, DGAT2, DHX32, DIAPH2, DIO3, DKK1,
DKK3, DLG1, DLG4, DLGAP1, DLK2, DLL3, DLX3, DLX4, DMRTA1, DNAH5, DNAI1, DNAJA4, DNAJB5, DNAJB6, DNAJC13, DNAJC15, DNAJC8P1, DNASE1L1, DNM1P28, DNM1P46, DNM1P47, DNMBP, DOCK1, DPF1, DPH3,
DPPA2P3, DPRXP4, DPY19L1, DPY19L2, DPY19L2P1, DPY19L2P2, DPY19L2P4, DRAP1, DRC10, DRC11, DRC8, DRD1, DRD2, DRGX, DSEL, DST, DSTN, DTNB, DTX3, DUSP15, DUSP18, DUSP5, DUXAP8, DYRK1B, DZIP1,
DZIP1L, DZIP3, E2F6P1, EBAG9P1, EBI3, EBNA1BP2, ECD, ECE1, ECEL1P1, ECEL1P2, ECH1, ECT2, EDARADD, EDIL3, EDN1, EEF1A1P1, EEF1A1P11, EEF1A1P16, EEF1A2, EEF1GP1, EEIG1, EEPD1, EFCAB14, EFCAB8, EFHC2,
EFHD1, EFNB3, EFR3A, EFR3B, EGFLAM, EGFR, EHD4, EHHADH, EI24, EID2, EID2B, EID3, EIF3A, EIF3EP1, EIF3F, EIF3FP1, EIF3FP3, EIF3J, EIF3K, EIF3KP2, EIF4A2P2, EIF4G1, EIF4G2, EIF4HP1, EIF5A2,
EIF5AL1, EIF5AP4, EIF5B, EIF5P1, ELFN1, ELFN2, ELK3, ELMOD1, ELOVL2, EMB, EMBP1, EML1, EML4, ENDOD1, ENHO, ENPP4, ENSAP2, EOMES, EPB41L2, EPB41L4B, EPDR1, EPHA2, EPHA5, EPHA7, EPHB2,
ERBIN, ERCC6L, ERICH2, ERICH6, ERLIN1, ERRFI1, ERVV-2, ESF1, ESX1, ETS1, ETS2, ETV5, EVPL, EYA2, EZR, F2R, F2RL1, F2RL2, F8, F8A1, FAABTP, FABP4, FABP5P7, FABP7P2, FADS2,
FAF2, FAM110B, FAM120B, FAM131C, FAM169A, FAM171B, FAM184A, FAM218A, FAM220A, FAM222A, FAM222B, FAM24B, FAM3C, FAM3C2P, FAM43A, FAM43B, FAM50A, FAM81A, FANK1, FAR2P2, FAT1, FAT4, FBL, FBLL1, FBXO10,
FBXO17, FBXO2, FBXO27, FBXO36, FBXO43, FBXW11, FCGBP, FDXACB1, FEZ2, FGF14, FGF18, FGF2, FGF23, FHL1, FHL2, FHOD3, FIBCD1, FICD, FIG4, FIGN, FILIP1L, FJX1, FKBP1A, FKBP1B, FLACC1,
FLG, FLNC, FLRT2, FLVCR2, FMN1, FMNL2, FMNL3, FNDC1, FNIP1, FOSL1, FOXA2, FOXC2, FOXD1, FOXE3, FOXF2, FOXL1, FOXL2, FOXL2NB, FOXO1B, FOXQ1, FOXS1, FRA10AC1, FRG1BP, FRG1CP, FRG1EP,
FRG2EP, FRMD3, FRMD4A, FRMD5, FRMD6, FRMPD3, FSCN1, FSIP1, FSTL5, FTH1P15, FTH1P7, FUT4, FXR1, FZD7, G6PD, GAB3, GABBR2, GABRD, GAD1, GADD45B, GALC, GALNS, GALNT1, GALNT10, GALNT16,
GALNT18, GALNT7, GARIN2, GARS1, GAS2L3, GATA4, GATA5, GATM, GBX2, GCG, GCGR, GCNT2, GCNT2P1, GCSAM, GDE1, GDF10, GDI1, GEM, GFRA2, GFY, GIP, GJA1, GJA3, GJB2, GJB6,
GJC1, GLI1, GLI2, GLIPR1L1, GLIS1, GLIS3, GNA12, GNA15, GNAI2, GNAO1, GNE, GNG11, GNG12, GNG5, GNPTAB, GNRHR2P1, GOLGA2P10, GOLGA4, GOLGA7B, GOLGA8H, GOLGA8J, GOLGA8K, GOLGA8Q, GOLGA8S, GOLGA8T,
GOLGA8VP, GOLM2, GOT2P2, GPAT3, GPATCH1, GPIHBP1, GPR135, GPR137B, GPR150, GPR176, GPR39, GPRASP1, GPRASP2, GPRASP3, GPRC5A, GPRC5B, GPRC5D, GPRIN1, GPRIN2, GPS2P1, GPX7, GRAMD1C, GRAMD4P7, GRHL3, GRIK2,
GRIN2A, GRIN3B, GRIP2, GRK1, GRK5, GRM5, GSN, GSPT2, GSTO2, GSX2, GTF2E1, GUCY1A2, GULP1, H2AB1, H2BP1, H2BW2, H3P4, HABP4, HAP1, HAPLN3, HAS2, HAS3, HAUS1P1, HAUS6P3, HAVCR1,
HCFC1R1, HCG4B, HCG4P7, HCK, HDAC1P1, HDAC2, HDAC9, HDX, HEG1, HENMT1, HERC4, HERPUD2, HES2, HEYL, HFE, HHIPL1, HHIPL2, HIF1AN, HIVEP3, HLA-K, HLTF, HMGA1P1, HMGA2, HMGB1P20, HMGB1P3,
HMGB1P8, HMGB3, HMGB3P24, HMGB3P6, HMGN1P3, HMGN1P30, HMGN2P15, HMGN2P3, HMGN2P31, HMGN2P32, HMGN2P6, HMGN2P8, HMOX1, HMSD, HMX2, HMX3, HNRNPA1P14, HNRNPA1P27, HNRNPA1P53, HNRNPA1P62, HNRNPA3P1, HNRNPA3P14, HNRNPA3P5, HNRNPCP8, HNRNPH1P1,
HNRNPH1P3, HNRNPH2, HNRNPUP1, HOMER2, HOXA1, HOXA2, HOXA3, HOXB13, HOXB2, HOXB3, HOXB4, HOXB5, HOXB6, HOXB7, HOXB8, HOXB9, HOXC10, HOXC11, HOXC13, HOXC4, HOXC5, HOXC6, HOXC8, HOXC9, HOXD4,
HPCAL1, HPCAL4, HPS3, HRNR, HS3ST6, HSD17B14, HSF2BP, HSFX2, HSP90AA6P, HSPA1L, HSPA9P1, HSPE1P20, HSPE1P3, HTATIP2, HTATSF1, HTR1B, HTR1D, HTR3C, HTRA1, HYLS1, IBTK, ICA1L, ICAM1, IDS, IFFO2,
IFIT2, IFITM9P, IFNA1, IFNE, IFNL1, IFNWP19, IFT27, IFT57, IFT80, IGF2, IGF2BP2, IGF2BP3, IGFBP4, IGFBP7, IGFBPL1, IGLON5, IGSF9B, IKBKGP1, IL11, IL13RA1, IL13RA2, IL17RD, IL18, IL22RA1, IL31RA,
ILK, IMPDH1P11, ING2, INHBB, INMT-MINDY4, INPP5A, INPP5F, INSYN2B, INTS15, INTS6L, IPO7, IPO7P2, IQCJ-SCHIP1, IQCK, IQGAP1, IRAK2, IRAK3, IRS1, ITGA2, ITGA3, ITGA6, ITGAV, ITGB1, ITGB3, ITGB5,
ITGBL1, ITPRID2, ITPRIP, ITPRIPL1, ITSN2, JAK1, JAKMIP3, JAM3, JCAD, JMJD1C, KAT2B, KATNAL1, KCMF1, KCNB1, KCND1, KCNG3, KCNH4, KCNH7, KCNIP3, KCNJ12, KCNK10, KCNK15, KCNK3, KCNK6, KCNMA1,
KCNQ2, KCNQ5, KCNS2, KCTD1, KCTD14, KCTD9P1, KERA, KHDRBS3, KHSRPP1, KIAA0319, KIAA0408, KIAA1549L, KIF13A, KIF16B, KIF17, KIF1A, KIF3A, KIF3B, KIF3C, KIFBP, KIRREL1, KIRREL2, KL, KLF14, KLF2P1,
KLF3P1, KLF6, KLHDC1, KLHDC9, KLHL14, KLHL29, KLHL4, KLHL41, KLHL5, KLRF1, KMT2A, KNOP1, KPNA1, KPNA4, KPNA7, KPRP, KRR1, KRT18P39, KRT19, KRT32, KRT4, KRT5, KRT75, KRT80, KRT8P36,
KRT8P48, KRTAP2-3, KTN1, KYNUP2, L1CAM, L3MBTL4, LAMC2, LAMC3, LAMP2, LAMP3, LARP6, LAYN, LCA5, LDHAP2, LDHAP3, LDHAP7, LDLRAD3, LENG1, LETM1P2, LGALS7, LGALS8, LGMNP1, LHFPL6, LHPP, LHX1,
LIF, LIFR, LILRA3, LIMA1, LIMS1, LIPA, LIPG, LIPH, LLPH, LMCD1, LMLN, LOXL1, LOXL2, LPAR1, LPAR3, LPCAT2, LRCH3, LRFN1, LRFN5, LRP11, LRRC15, LRRC20, LRRC27, LRRC28, LRRC37A,
LRRC49, LRRC71, LRRC8C, LRRFIP1, LRRFIP1P1, LSAMP, LSG1, LTBP2, LXN, LY75, LY75-CD302, LYARP1, LYNX1, LYST, MACF1, MALL, MAMDC2, MAML3, MAMLD1, MAMSTR, MAP10, MAP1B, MAP1LC3A, MAP2, MAP3K10,
MAP3K14, MAP6, MAP7D2, MAP7D3, MAP9, MAPK11, MAPK8IP2, MARCHF4, MARK2P9, MATCAP2, MB21D2, MBNL2, MBP, MCOLN2, MCTP1, MDGA1, ME3, MED19, MED29, MEI4, MEIS3P1, MEIS3P2, MELK, MERTK, MEST,
MFAP2, MFAP3L, MFGE8, MFN1, MGARP, MGAT5B, MICAL1, MICAL2, MICB, MICOS10P3, MICU3, MID2, MIR1915HG, MKI67, MKI67P1, MLF1, MLPH, MMGT1, MMP1, MMP16, MMP17, MMP2, MMP26, MORF4, MORF4L1,
MORF4L2, MOSPD1, MRC2, MRPL3, MRPL30P1, MRPL35P2, MRPL50P2, MRPS10, MRTFB, MSANTD2, MSANTD3, MSL3B, MSRB3, MST1R, MSX2, MT-ND3, MT1A, MT1E, MT1JP, MT1L, MT1M, MT2A, MTA3, MTAPP2, MTATP6P19,
MTCL1, MTCL3, MTCO2P30, MTCYBP3, MTCYBP32, MTM1, MTMR11, MTMR2, MTMR8, MTND1P15, MTND1P23, MTND1P27, MTND1P32, MTND2P2, MTND4LP30, MTND4P13, MTND4P32, MTND4P35, MTND5P10, MTND5P12, MTND5P2, MTND5P26, MTND6P18, MTND6P19, MTND6P22,
MTND6P3, MTND6P32, MTND6P4, MTRF1LP2, MUC12, MUC2, MUC3A, MUC5AC, MUC6, MX2, MXRA5, MXRA8, MYADM, MYBL1, MYCT1, MYEF2, MYEOV, MYH15, MYH9, MYL12B, MYL2, MYLK, MYLK2, MYLKP1, MYO10,
MYO1C, MYO5A, MYO6, MYOF, MYOM1, MYOZ3, MYPN, MYRIP, NACA4P, NACAD, NALCN, NAMPTP1, NAP1L1P1, NAP1L2, NAP1L4, NAP1L4P2, NAV2, NAV3, NBEAP3, NBL1, NBPF2P, NBPF8, NCAN, NCBP2, NCEH1,
NCK1, NCK2, NDUFB4P11, NDUFC2-KCTD14, NEBL, NECAB1, NEDD1, NEK10, NEK11, NETO2, NEXN, NF2, NFASC, NFATC1, NFATC2, NFE2L2, NFE2L3, NFKBIB, NFU1P1, NGEF, NGF, NGFR, NGRN, NHP2P2, NID1,
NIFK, NIN, NIPA1, NKAIN1, NKAIN2, NKAIN3, NKAIN4, NKD2, NKX6-2, NLRP13, NLRP14, NLRP5, NMD3P1, NME4, NME5, NME7, NOC3L, NOG, NOL4, NOMO3, NOP58, NOS1AP, NOTCH2, NOVA2, NPAS2,
NPBWR1, NPHP1, NPHP3, NPHP3-ACAD11, NPIPA3, NPIPB5, NPIPB9, NPM1P21, NPM1P23, NPM1P27, NPM1P29, NPM1P40, NPTXR, NPY4R, NRG1, NRG2, NRIP3, NRROS, NSRP1, NSRP1P1, NSUN7, NT5C2, NT5E, NTAN1, NTF4,
NTN1, NTNG2, NTRK2, NTS, NTSR1, NUAK1, NUAK2, NUDT11, NUDT16L2P, NUP35, NUP98, NXN, NXPE3, NXPH2, NXT2, NYAP1, OCLN, OCRL, ODF2L, OGFRL1, OLFM2, OLFM5P, OLFML2A, OLFML2B, ONECUT3,
OOEP, OPHN1, OPRL1, OR13A1, OR2A1, OR2A20P, OR2A42, OR2A9P, OR2AG2, OR2V1, OR4F13P, OR52B2, OR52B6, OR52T1P, OR52W1, OR7E13P, OR7E14P, OR7E2P, OR7E38P, OSBPL10, OSBPL11, OSBPL1A, OSCAR, OSGIN2, OSMR,
OSR1, OSTCP1, OSTCP6, OSTM1, OTOF, OTUB2, OXTR, P2RX5, P3H2, P4HA3, PABIR2, PABPC3, PACRG, PADI1, PADI2, PADI3, PAF1, PAK1, PAK2, PAK4, PALS1, PANX1, PARN, PATE3, PAX2,
PBX3, PBX4, PCBP4, PCDH15, PCDH18, PCDH20, PCDHA11, PCDHA12, PCDHA13, PCDHAC2, PCDHB17P, PCDHB6, PCDHB8, PCDHGB7, PCDHGC3, PCLO, PCNX4, PCOLCE2, PCSK1N, PCYT1A, PDCD5, PDCD5P2, PDCL3P3, PDCL3P4, PDE10A,
PDE3B, PDE4A, PDE5A, PDE6B, PDE6D, PDGFB, PDGFC, PDLIM1, PDX1, PDZD11, PDZD4, PEAR1, PEDS1, PEG10, PERP, PF4V1, PFKP, PFN1, PFN2, PFN4, PGAM1P7, PGAP2, PGAP4, PGM2L1, PHACTR4,
PHF14, PHF21B, PHKA1P1, PHLDA1, PHLDA2, PHOSPHO1, PHTF2, PIAS3, PID1, PIGCP1, PIGUP1, PIGX, PIK3CB, PIN4P1, PIP4P2, PIPSL, PITPNC1, PIWIL4, PKD1L1, PKIG, PKN2, PLA2R1, PLAAT1, PLAC8, PLAU,
PLBD1, PLBD2, PLCE1, PLCH2, PLEK2, PLEKHA1, PLEKHA8P1, PLEKHG2, PLEKHG4B, PLEKHH2, PLOD2, PLP2, PLPP4, PLPPR3, PLS1, PLXND1, PM20D1, PMEPA1, PMP2, PMS2, PMS2P10, PNMA2, PNMA6A, POFUT1, POGLUT3,
POLR3G, POM121L2, POMGNT1, POP4, POPDC1, POPDC3, POU5F1P5, PPARG, PPCS, PPFIBP1, PPIAP9, PPIHP1, PPL, PPM1L, PPP1R11, PPP1R14A, PPP1R1B, PPP1R2P6, PPP1R36, PPP1R8P1, PPP2R2C, PPP4R1L, PPP4R4, PPP6R3, PRAF2,
PRAME, PRDM1, PRDM11, PRDM16, PRDM8, PRDX1P1, PRDX3P4, PREX1, PRKAA2, PRKACB, PRKAG2, PRKAR2A, PRKCA, PRKCG, PRKD1, PRKG1, PROCR, PROSER3, PRPF38AP1, PRPS1, PRR13, PRR13P2, PRR13P5, PRR35, PRRX2,
PRSS22, PRSS23, PRSS33, PRTG, PRTN3, PRUNE1P1, PSAP, PSAT1P1, PSENEN, PSG2, PSMA2P3, PSMC1P9, PSMC4, PSMD13, PSMD2, PSMD8, PSORS1C1, PSPC1P2, PSPHP1, PTCHD3, PTEN, PTENP1, PTGER2, PTGER4, PTGES3P3,
PTGIS, PTHLH, PTK2, PTMAP2, PTP4A2, PTPN12, PTPN14, PTPN20, PTPN20CP, PTPN21, PTPRH, PTPRJ, PTX3, PXDC1, PXN, PYCARD, PYGB, QPCT, QSER1, QTMAN, RAB10, RAB23, RAB28P5, RAB31, RAB33A,
RAB34, RAB39A, RAB39B, RAB41, RAB5A, RAB6A, RAB6B, RAB7A, RAB9B, RAC1, RAC1P7, RAD17, RAD21L1, RAD50, RAMACL, RANBP2, RANP4, RAP1B, RAP2CP1, RASA3, RASAL2, RASD2, RASGEF1A, RASGRF2, RASL10A,
RASL11A, RASL12, RASSF8, RBAK-RBAKDN, RBBP4P1, RBBP4P3, RBFA, RBM17P4, RBM24, RBM44, RBMX2, RBP7, RBPMS2, RCAN3, RCN1P2, RDX, RECK, REEP3, REM1, RERE, RET, RETNLB, RFLNA, RFLNB, RFPL4AL1,
RGCC, RGL3, RGPD2, RGPD6, RGPD8, RGS10, RGS11, RGS17, RGS20, RHBDF1P1, RHBDL3, RHCG, RHOG, RHOT1P2, RHOT1P3, RHOU, RHPN2, RIBC2, RIC8A, RIGI, RIMKLA, RIMS4, RIN3, RIPK1, RIPK4,
RIPPLY2, RND3, RNF11, RNF128, RNF180, RNF182, RNF213, RNF214, RNF216, RNF38, RNLS, ROPN1L, ROR1, RP9, RP9P, RPF1, RPF2, RPF2P1, RPL12P14, RPL12P38, RPL17P22, RPL21P40, RPL21P67, RPL23AP64, RPL23AP69,
RPL23AP96, RPL24P7, RPL26P35, RPL27A, RPL27AP, RPL29P30, RPL36AP40, RPL36AP43, RPL36AP45, RPL36AP51, RPL36AP55, RPL37P6, RPL3P4, RPL4P5, RPL5P12, RPL5P22, RPL7P18, RPL7P57, RPLP2P1, RPP25, RPS12P26, RPS15AP38, RPS15P5, RPS16, RPS16P8,
RPS20P15, RPS20P24, RPS20P31, RPS24P8, RPS26P28, RPS26P35, RPS26P55, RPS26P6, RPS6P8, RPS7P14, RPSAP41, RPSAP52, RPSAP65, RRAGC, RRAGD, RRAS, RRN3P2, RSF1, RSL24D1P11, RSPH4A, RSPO1, RSPO4, RTBDN, RTKN2, RTL1,
RTL5, RTL8B, RTN4, RTP4, RUMY2, RUNX2, RUSC2, RWDD1, RWDD4P2, RYK, RYR1, S100A10, S100A3, S100A4, S100A6, S100Z, S1PR5, SAMD13, SAMD14, SAMD15, SAMD4B, SATB2, SBF2, SBK3, SCG2,
SCN8A, SCNN1B, SCNN1G, SCRN1, SDK1, SDR16C5, SEC13P1, SEC14L1, SEC16B, SEC23IP, SEC63, SELENOV, SEMA3A, SEMA3C, SEMA3E, SEMA4B, SEPTIN10, SEPTIN3, SEPTIN7, SEPTIN7P1, SERBP1P6, SERPINE1, SETD9, SETP12, SETP17,
SFN, SFRP1, SFRP5, SGCB, SGCE, SGIP1, SGO2, SGPL1, SH2B3, SH2D5, SH2D7, SH3BGRL, SH3BGRL3, SH3BP4, SH3GL1P2, SH3KBP1, SH3PXD2B, SH3RF2, SH3RF3, SHB, SHC1, SHC3, SHH, SHISA4, SHISA7,
SHISAL1, SHLD2P3, SHOX2, SHTN1, SIGIRR, SIK1, SINHCAFP3, SIRAL1, SIRT2, SKAP1, SKAP2, SKIDA1, SKIL, SLC12A7, SLC16A14, SLC16A2, SLC24A5, SLC25A22, SLC25A43, SLC26A2, SLC29A1, SLC2A12, SLC35F2, SLC35F3, SLC35G1,
SLC36A4, SLC38A4, SLC41A2, SLC45A1, SLC46A3, SLC49A4, SLC4A11, SLC4A3, SLC4A7, SLC4A8, SLC66A1LP, SLC66A3, SLC6A17, SLC7A10, SLC8A1, SLC9A2, SLC9A6, SLC9A7, SLC9A7P1, SLCO1B3, SLCO3A1, SLFN11, SLFN12, SLFN13, SLFNL1,
SLIT3, SLITRK6, SLK, SLN, SLX4, SMAD3, SMAP1, SMARCA1, SMARCE1P3, SMC3, SMC6, SMCO2, SMIM10, SMN1, SMOX, SMPD2, SMURF1, SMURF2P1, SNAI1, SNAP91, SNCB, SNED1, SNF8, SNPH, SNRPCP3,
SNRPEP4, SNRPFP1, SNRPGP2, SNRPN, SNURF, SNX14, SNX18P9, SNX19, SNX19P2, SNX19P3, SNX24, SNX25P1, SNX3, SNX7, SNX9, SOBP, SOCS3, SOCS6, SORBS1, SORL1, SOWAHC, SOX21, SOX8, SPAG1, SPAG9,
SPANXB1, SPANXN3, SPATA6, SPATS2L, SPCS2P4, SPDL1, SPDYE15, SPDYE20P, SPDYE3, SPECC1L-ADORA2A, SPINT2, SPMAP2, SPOCK1, SPOCK3, SPRY1, SPRY3, SPRY4, SPSB1, SPTBN5, SPTLC1P1, SQOR, SQSTM1, SRGAP1, SRP9P1, SRPX2,
SRRM3, SS18, SSC5D, SSH1, SSPN, SSX2IP, ST13P4, ST6GALNAC2, STAC, STAM2, STAMBPL1, STARD3NL, STEAP1B, STEAP3, STIP1P3, STK32B, STK38, STMN2, STN1, STX11, STX1A, STX2, STX8, STXBP5, STYXL1,
SUCLA2P1, SUCLA2P3, SULT4A1, SUMO1P3, SUMO1P4, SUN3, SUPT16HP1, SUPT5H, SUSD2, SUSD5, SVIL, SVIL2P, SWAP70, SYCE1L, SYCP2, SYN1, SYN2, SYNJ2, SYNM, SYNPO, SYP, SYT1, SYT11, SYT17, SYT9,
SYTL2, TAAR6, TAAR8, TAB2, TACC2, TAF10, TAF1B, TAFAZZIN, TANC2, TAX1BP1, TBC1D12, TBC1D5, TBC1D8, TBCB, TBCEL, TBX1, TBX18, TCAM1P, TCEAL1, TCEAL2, TCEAL3, TCEAL4, TCEAL5, TCEAL6, TCF7L1,
TCP11L1, TCP11X1, TCP1P1, TDRD5, TECRP1, TEKT4, TENM2, TENT5B, TERF1P2, TFAP2A, TFCP2L1, TFG, TFPT, TGFB1I1, TGFB2, TGFBI, TGFBR2, TGOLN2, THAP10, THAP12P1, THAP8, THNSL2, THOC2, THSD4, THSD7A,
THY1, TIAM2, TICAM2, TIMCCP1, TIMM50, TIMM8BP2, TLCD5, TLR6, TM4SF1, TM4SF18, TM6SF2, TM9SF4, TMC7, TMCC2, TMEM106B, TMEM123, TMEM151A, TMEM151B, TMEM156, TMEM171, TMEM179, TMEM200C, TMEM220, TMEM254, TMEM255B,
TMEM26, TMEM278, TMEM41B, TMEM44, TMEM51, TMEM92, TMEM9B, TMIE, TMLHE, TMPRSS15, TMPRSS2, TMSB15B, TMSB4XP4, TNFAIP2, TNFRSF11A, TNFRSF21, TNFSF12, TNFSF12-TNFSF13, TNNI3, TNNT1, TNRC6A, TNS3, TOLLIP, TOMM5, TOR1AIP1,
TOX2, TP53BP1, TP53I11, TP53TG3C, TP53TG3D, TP53TG3F, TPBGL, TPD52, TPM1, TPM2, TPP1, TPRG1L, TPSD1, TPSG1, TPST1, TPT1P11, TPX2, TRAF1, TRAK2, TRAPPC1, TRBC2, TRBV6-5, TRERF1, TRHDE, TRIM21,
TRIM46, TRIM5, TRIM6, TRIM6-TRIM34, TRIM60P18, TRIM66, TRIM68, TRIM69, TRIM7, TRIO, TRIP12, TRIP4, TRL-AAG2-3, TRPA1, TRPC1, TRPM8, TRPV2, TSC22D2, TSHZ3, TSPAN15, TSPAN18, TSPAN5, TSPYL5, TSTD3P, TTC9B,
TTLL6, TTLL7, TTLL9, TUBAL3, TUBB2B, TUBB2BP1, TULP3, TXNDC12, TXNDC2, TXNL4A, UACA, UBASH3B, UBE2A, UBE2D4, UBE2E2, UBE2G1, UBE2M, UBE2Q2P12, UBE2R2, UBE2SP1, UBQLNL, UBTD1, UBTD2, UBXN2B, UEVLD,
UGT1A10, ULBP3, ULK2, ULK4, ULK4P2, ULK4P3, UMAD1, UNC5C, UPF3B, UPK1A, UPK1B, UPK2, UPP1, URGCP-MRPS24, USF3, USP12, USP42, USP51, UTP14A, UXS1, VAMP7, VAX1, VCL, VEGFC, VEZF1P1,
VGLL2, VIM, VIT, VMA21, VN1R96P, VNN2, VPS37B, VPS8, VSTM1, VSTM2L, VTA1, VWA1, WASF1, WASF3, WASHC2C, WBP1L, WBP1LP2, WDR17, WDR44, WDR53, WDR75, WIF1, WNT10A, WNT4, WNT5B,
WNT6, WNT7B, WNT9A, WSB2, WWTR1, XIAP, XKR7, XKR9, XRRA1, YBX1P6, YBX2, YWHAQ, YWHAZP4, YWHAZP5, YWHAZP6, YY1P1, ZBED5, ZBTB24, ZBTB38, ZBTB45P1, ZC2HC1A, ZCCHC7, ZCCHC9, ZCRB1, ZCWPW2,
ZDHHC22, ZDHHC23, ZDHHC6, ZEB1, ZFAND4, ZFP2, ZFP36, ZFP69, ZFP69B, ZFP82, ZFP92, ZFYVE28, ZIC2, ZMAT1, ZMYM1, ZMYND12, ZNF146, ZNF177, ZNF182, ZNF185, ZNF195, ZNF214, ZNF215, ZNF217, ZNF229,
ZNF236, ZNF239, ZNF256, ZNF260, ZNF264, ZNF280C, ZNF287, ZNF302, ZNF32, ZNF322P1, ZNF329, ZNF347, ZNF354A, ZNF354C, ZNF365, ZNF385D, ZNF402P, ZNF415P1, ZNF418, ZNF439, ZNF449, ZNF461, ZNF462, ZNF469, ZNF486,
ZNF487, ZNF488, ZNF516, ZNF518B, ZNF525, ZNF532, ZNF546, ZNF558, ZNF567, ZNF568, ZNF569, ZNF570, ZNF585B, ZNF587P1, ZNF605, ZNF606, ZNF608, ZNF625, ZNF625-ZNF20, ZNF658B, ZNF665, ZNF677, ZNF702P, ZNF737, ZNF780A,
ZNF780B, ZNF790, ZNF793, ZNF804A, ZNF807P, ZNF826P, ZNF829, ZNF845, ZNF860, ZNF875, ZNF878, ZNF879, ZNHIT6, ZNRF2P2, ZP2, ZP3, ZPR1, ZSWIM5P2, ZUP1
